Organism: Homo sapiens
Source: Enrichr library Rummagene signatures
Set type: gene sets mined from supplementary tables of open-access papers
Resource: https://rummagene.com/

Labelled up (167):
ABHD2, ABLIM3, ACAA2, ACADS, ACADVL, ACAP3, ACTN2, ADAMTS10, ADGRG6, ADORA2B, AFAP1L2, ARHGAP17, ARID1A, ATN1, ATP6V1B2, ATXN1, BEND3, BLCAP, CABLES1, CAMK2G, CAND2, CCL2, CD59, CFAP161, CKB,
COL13A1, CSGALNACT1, CTIF, DGKQ, DIP2B, DLGAP4, DLK2, DOC2B, DYNC1LI1, ENTREP1, EOGT, ERMP1, ETV4, EVA1A, EXOC1, F2R, FAM184B, FAM20A, FCHO2, FGD4, FMNL3, FSTL3, GARIN1A, GINS4, GIT1,
GIT2, GMIP, GNA14, GPNMB, GPRIN1, GREM1, GTF2A1L, HIC1, HOMER3, HR, HSD3B7, HSPB1, IER3, IGFBP7, IL16, IL18BP, IL34, IRF2BPL, ITGAV, JUNB, JUP, KANK1, LACTB, LASP1, LBH,
LRRC75A, LUM, LYN, LZTS2, MALT1, MAN1A1, MAP3K8, MDFI, MDGA1, MEIS3, MEIS3P1, MEIS3P2, MFGE8, MFSD2A, MGAT4B, MIOS, MMD, MOXD1, MPLKIP, MTMR10, MUS81, MYOCD, NGF, NIBAN2, NIPAL2,
NUS1, OAS2, OLFML2B, PARP14, PEDS1, PEDS1-UBE2V1, PFKFB3, PGAP6, PGRMC2, PHF23, PHLDA1, PIK3CD, PLEKHA6, PLPP3, PLXNA1, POLI, PPP1R18, PPRC1, PROKR2, PRRT4, PTGDR, PTPN3, QPCT, RAB11B, RAI14,
RAPH1, RASA2, RBM12, RBM45, RERE, RGL1, RHOBTB3, RIPOR1, RNF103, RNF38, RTL5, RTN4RL1, SCARA3, SIPA1L1, SLC16A5, SLC26A6, SLC45A1, SNX18, SNX21, SOCS6, SPHK1, SQSTM1, SRPK3, STARD13, SYNPO,
TIMP1, TMEM184C, TNFSF15, TRAF3IP2, TRPV2, UNC45B, VAPA, VIM, VMP1, VPS33B, WSB2, ZFP36, ZFP36L1, ZNF462, ZPLD1, ZRANB2, ZSWIM4

Set: PMC9763427-41598 2022 24790 MOESM4 ESM.xlsx-Down cAMP And Up Antigest-Unnamed 2
Study: PMC9763427
